thioredoxin-disulfide reductase (NADPH) activity
Drosophila melanogaster, Gene Ontology annotations

Catalysis of the reaction: thioredoxin-dithiol + NADP+ = thioredoxin-disulfide + H+ + NADPH.

Identifier: GO:0004791
Synonyms: NADPH:oxidized thioredoxin oxidoreductase activity; thioredoxin reductase (NADPH) activity; thioredoxin-disulfide reductase (NADP) activity
Parent terms: is a antioxidant activity; is a protein-disulfide reductase [NAD(P)H] activity
Aspect: molecular function
Evidence codes: IBA biological aspect of ancestor; IDA direct assay; IEA electronic annotation; IMP mutant phenotype; ISS sequence or structural similarity

Genes annotated directly (4):
- CG4511 (uncharacterized protein): enables, IDA PMID:39480878; IEA
- SelT (Selenoprotein T): enables, IEA; ISS; IBA
- Trxr1 (Thioredoxin reductase 1): enables, IDA PMID:11158675; IMP PMID:11158675; IDA PMID:11877442; IEA; 1 more
- Trxr2 (Thioredoxin reductase 2): enables, IDA PMID:14569031; IEA; IBA; ISS PMID:11158675
